Organism: Homo sapiens
Source: Enrichr library Rummagene transcription factors
Set type: gene sets mined from supplementary tables of open-access papers
Resource: https://rummagene.com/

Genes (65):
- ADORA2A (adenosine A2a receptor)
- BTLA (B and T lymphocyte associated)
- BTNL2 (butyrophilin like 2)
- CD160 (CD160 molecule)
- CD200 (CD200 molecule)
- CD200R1 (CD200 receptor 1)
- CD200R1L (CD200 receptor 1 like)
- CD244 (CD244 molecule)
- CD27 (CD27 molecule)
- CD274 (CD274 molecule)
- CD276 (CD276 molecule)
- CD28 (CD28 molecule)
- CD40 (CD40 molecule)
- CD40LG (CD40 ligand)
- CD44 (CD44 molecule (IN blood group))
- CD48 (CD48 molecule)
- CD70 (CD70 molecule)
- CD80 (CD80 molecule)
- CD86 (CD86 molecule)
- CTLA4 (cytotoxic T-lymphocyte associated protein 4)
- HAVCR2 (hepatitis A virus cellular receptor 2)
- ICOS (inducible T cell costimulator)
- ICOSLG (inducible T cell costimulator ligand)
- IDO1 (indoleamine 2,3-dioxygenase 1)
- IDO2 (indoleamine 2,3-dioxygenase 2)
- KIR2DL1 (killer cell immunoglobulin like receptor, two Ig domains and long cytoplasmic tail 1)
- KIR2DL2 (killer cell immunoglobulin like receptor, two Ig domains and long cytoplasmic tail 2)
- KIR2DL3 (killer cell immunoglobulin like receptor, two Ig domains and long cytoplasmic tail 3)
- KIR2DL4 (killer cell immunoglobulin like receptor, two Ig domains and long cytoplasmic tail 4)
- KIR2DL5A (killer cell immunoglobulin like receptor, two Ig domains and long cytoplasmic tail 5A)
- KIR2DL5B (killer cell immunoglobulin like receptor, two Ig domains and long cytoplasmic tail 5B)
- KIR2DP1 (killer cell immunoglobulin like receptor, two Ig domains pseudogene 1)
- KIR2DS1 (killer cell immunoglobulin like receptor, two Ig domains and short cytoplasmic tail 1)
- KIR2DS2 (killer cell immunoglobulin like receptor, two Ig domains and short cytoplasmic tail 2)
- KIR2DS3 (killer cell immunoglobulin like receptor, two Ig domains and short cytoplasmic tail 3)
- KIR2DS4 (killer cell immunoglobulin like receptor, two Ig domains and short cytoplasmic tail 4 (gene/pseudogene))
- KIR2DS5 (killer cell immunoglobulin like receptor, two Ig domains and short cytoplasmic tail 5)
- KIR3DL1 (killer cell immunoglobulin like receptor, three Ig domains and long cytoplasmic tail 1)
- KIR3DL2 (killer cell immunoglobulin like receptor, three Ig domains and long cytoplasmic tail 2)
- KIR3DL3 (killer cell immunoglobulin like receptor, three Ig domains and long cytoplasmic tail 3)
- KIR3DP1 (killer cell immunoglobulin like receptor, three Ig domains pseudogene 1)
- KIR3DS1 (killer cell immunoglobulin like receptor, three Ig domains and short cytoplasmic tail 1)
- LAG3 (lymphocyte activating 3)
- LAIR1 (leukocyte associated immunoglobulin like receptor 1)
- LAIR2 (leukocyte associated immunoglobulin like receptor 2)
- LGALS9 (galectin 9)
- LGALS9B (galectin 9B)
- LGALS9C (galectin 9C)
- NRP1 (neuropilin 1)
- PDCD1 (programmed cell death 1)
- PDCD1LG2 (programmed cell death 1 ligand 2)
- TIGIT (T cell immunoreceptor with Ig and ITIM domains)
- TNFRSF14 (TNF receptor superfamily member 14)
- TNFRSF18 (TNF receptor superfamily member 18)
- TNFRSF25 (TNF receptor superfamily member 25)
- TNFRSF4 (TNF receptor superfamily member 4)
- TNFRSF8 (TNF receptor superfamily member 8)
- TNFRSF9 (TNF receptor superfamily member 9)
- TNFSF14 (TNF superfamily member 14)
- TNFSF15 (TNF superfamily member 15)
- TNFSF18 (TNF superfamily member 18)
- TNFSF4 (TNF superfamily member 4)
- TNFSF9 (TNF superfamily member 9)
- VSIR (V-set immunoregulatory receptor)
- VTCN1 (V-set domain containing T cell activation inhibitor 1)

Set: PMC6695281-mmc1.xlsx-Table S5-Table S5 Comparison Of The Expression Levels Of Immune Checkpoint Genes Between TP53-mutated And TP53-wildtype HNSCCs And Between HRAS-mutated And HRAS-wildtype HNSCCs TP53
Study: PMC6695281
